Set: GOBP_REGULATION_OF_MITOCHONDRIAL_MEMBRANE_PERMEABILITY
Species: Mus musculus
Database: MSigDB 2026.2.Mm, GO biological process
Description: regulation of mitochondrial membrane permeability
Exact source: GO:0046902

Members (58):
Bax, Bcl2l2, Ckmt1, Dynlt1b, Hip1r, Trp53, Pmaip1, Bid, Atf2, Camk2a, Bnip3, Mul1, Them4, Bok, Gsk3a, Acaa2, Vdac2, Bcl2l11, Ier3, Zfp13, Mtch2, Bcl2, Mpv17l, Spg7, Bad,
Eya2, Stat3, Hk2, Siva1, Slc25a31, Gsk3b, Stpg1, Rhot1, Cnp, Nol3, Tmem14a, Bcl2l1, Ppif, Ppm1k, Slc9a1, Bloc1s2, Slc25a5, Fzd9, Slc25a4, Gimap3, Gimap5, Gclc, Rhot2, Bak1, Lrrk2,
Slc35f6, Naif1, Atp5if1, Hspa1a, Tmem102, Bnip3l, Alkbh7, Fxn
